positive regulation of natural killer cell mediated cytotoxicity
Danio rerio, Gene Ontology annotations

Any process that activates or increases the frequency, rate or extent of natural killer cell mediated cytotoxicity.

Identifier: GO:0045954
Synonyms: positive regulation of natural killer cell mediated cell death; positive regulation of natural killer cell mediated cell killing; positive regulation of NK cell mediated cell death; positive regulation of NK cell mediated cell killing; positive regulation of NK cell mediated cytotoxicity; up regulation of natural killer cell mediated cytotoxicity
Parent terms: is a positive regulation of leukocyte mediated cytotoxicity; is a positive regulation of natural killer cell mediated immunity; is a regulation of natural killer cell mediated cytotoxicity
Regulates: positively regulates natural killer cell mediated cytotoxicity
Child terms with annotated genes: susceptibility to natural killer cell mediated cytotoxicity (1)
Aspect: biological process
Evidence codes: IBA biological aspect of ancestor; IDA direct assay

Genes annotated directly (2):
- illr3 (immune-related, lectin-like receptor 3): acts upstream of or within, IDA PMID:16467987
- il15l (interleukin 15, like): involved in, IBA

Further genes annotated to more specific terms (1):
- cadm1a (cell adhesion molecule 1a)
